double-stranded DNA endonuclease activity
Arabidopsis thaliana, Gene Ontology annotations

Catalysis of the hydrolysis of ester linkages within a double-stranded DNA molecule by creating internal breaks.

Identifier: GO:1990238
Synonyms: double-stranded DNA endodeoxyribonuclease activity
Parent terms: is a DNA endonuclease activity; is a hydrolase activity, acting on ester bonds
Aspect: molecular function
Evidence codes: IDA direct assay

Genes annotated directly (2):
- BFN1 (bifunctional nuclease i): enables, IDA PMID:23620482
- ENDO2 (endonuclease 2): enables, IDA PMID:23620482
